Disease: Charcot-Marie-Tooth disease type 2
Species: Homo sapiens
Database: Rat Genome Database disease ontology annotations
Description: A Charcot-Marie-Tooth disease characterized by abnormalities in the axon of the peripheral nerve cell.
Identifier: DOID:0050539
Synonyms: Charcot-Marie-Tooth disease, type II; Charcot-Marie-Tooth, type 2; hereditary motor and sensory neuropathy Guadalajara neuronal type; hereditary motor and sensory neuropathy Okinawa type; hereditary motor and sensory neuropathy type 2; hereditary motor and sensory neuropathy type II
Parent terms: is a Charcot-Marie-Tooth disease
Child terms with annotated genes: Charcot-Marie-Tooth disease axonal type 2JJ (1); Charcot-Marie-Tooth disease type 2KK (1); Charcot-Marie-tooth disease axonal type 2FF (1); Charcot-Marie-tooth disease axonal type 2HH (1); Charcot-Marie-tooth disease axonal type 2II (1); Charcot-Marie-tooth disease axonal type 2LL (1); Charcot-Marie-tooth disease axonal type 2MM (1); Charcot-Marie-Tooth disease type 2B1 (1); Charcot-Marie-Tooth disease type 2J (1); Charcot-Marie-Tooth disease type 2I (1); Charcot-Marie-Tooth disease type 2B (3); Charcot-Marie-Tooth disease axonal type 2T (3); Charcot-Marie-Tooth disease type 2R (1); Charcot-Marie-Tooth disease, axonal type 2W (1); Charcot-Marie-Tooth disease axonal type 2F (1); Charcot-Marie-Tooth disease type 2D (1); Charcot-Marie-Tooth disease type 2E (1); Charcot-Marie-Tooth disease axonal type 2K (5); Charcot-Marie-Tooth disease type 2Y (1); Charcot-Marie-Tooth disease axonal type 2P (1); Charcot-Marie-Tooth disease axonal type 2Q (1); Charcot-Marie-Tooth disease axonal type 2S (1); Charcot-Marie-Tooth disease axonal type 2U (1); Charcot-Marie-Tooth disease axonal type 2L (1); Charcot-Marie-Tooth disease axonal type 2O (4); Charcot-Marie-Tooth disease axonal type 2X (1); Charcot-Marie-Tooth disease axonal type 2N (1); Charcot-Marie-Tooth disease axonal type 2V (1); Charcot-Marie-Tooth disease type 2B2 (2); Charcot-Marie-Tooth disease axonal type 2CC (1); Charcot-Marie-Tooth disease axonal type 2Z (1); Charcot-Marie-Tooth disease axonal type 2C (3); autosomal dominant distal hereditary motor neuronopathy 2 (4); Charcot-Marie-Tooth disease type 2DD (1); Charcot-Marie-Tooth disease type 2EE (3); Charcot-Marie-Tooth Disease, Type 2A (4)
Evidence codes: IAGP association of genotype and phenotype

Genes annotated directly (26):
- TMEM79 (transmembrane protein 79): IAGP from ClinVar PMID:18585512
- LOC129388446: IAGP from ClinVar PMID:28492532
- GARS1 (glycyl-tRNA synthetase 1): IAGP from ClinVar PMID:10732809; IAGP from ClinVar PMID:16199547; IAGP from ClinVar PMID:17101916; 12 more
- LOC126805877: IAGP from ClinVar PMID:24033266; IAGP from ClinVar PMID:28492532
- MED25 (mediator complex subunit 25): IAGP from ClinVar PMID:16199547; IAGP from ClinVar PMID:17576681; IAGP from ClinVar PMID:25527630; 2 more
- HNRNPUL2-BSCL2 (HNRNPUL2-BSCL2 readthrough (NMD candidate)): IAGP from ClinVar PMID:11479539; IAGP from ClinVar PMID:14981520; IAGP from ClinVar PMID:24503134; 2 more
- SLC5A7 (solute carrier family 5 member 7): IAGP from ClinVar PMID:25741868
- BSCL2 (BSCL2 lipid droplet biogenesis associated, seipin): IAGP from ClinVar PMID:11479539; IAGP from ClinVar PMID:17576681; IAGP from ClinVar PMID:19226263; 2 more
- PBXIP1 (PBX homeobox interacting protein 1): IAGP from ClinVar PMID:28492532
- COL12A1 (collagen type XII alpha 1 chain): IAGP from ClinVar PMID:28492532
- KIF1B (kinesin family member 1B): IAGP from ClinVar PMID:16199547; IAGP from ClinVar PMID:17576681; IAGP from ClinVar PMID:18334619; 7 more
- PLOD1 (procollagen-lysine,2-oxoglutarate 5-dioxygenase 1): IAGP from ClinVar
- RAB25 (RAB25, member RAS oncogene family): IAGP from ClinVar PMID:28492532
- LOC129929423: IAGP from ClinVar
- LOC126805614: IAGP from ClinVar PMID:28492532
- TFG (trafficking from ER to golgi regulator): IAGP from ClinVar; IAGP from ClinVar PMID:17576681; IAGP from ClinVar PMID:22883144; 4 more
- MME (membrane metalloendopeptidase): IAGP from ClinVar PMID:25741868
- ATP7A (ATPase copper transporting alpha): IAGP from ClinVar PMID:20170900
- SETX (senataxin): IAGP from ClinVar PMID:25741868
- MFN2 (mitofusin 2): IAGP from ClinVar; IAGP from ClinVar PMID:10508514; IAGP from ClinVar PMID:10732809; 52 more
- NTRK1 (neurotrophic receptor tyrosine kinase 1): IAGP from ClinVar PMID:28492532
- MSTO1 (misato mitochondrial distribution and morphology regulator 1): IAGP from ClinVar PMID:28492532
- KIF5A (kinesin family member 5A): IAGP from ClinVar PMID:20386726
- AARS1 (alanyl-tRNA synthetase 1): IAGP from ClinVar PMID:16199547; IAGP from ClinVar PMID:17576681; IAGP from ClinVar PMID:20045102; 10 more
- LAMA2 (laminin subunit alpha 2): IAGP from ClinVar PMID:25741868
- LMNA (lamin A/C): IAGP from ClinVar PMID:10080180; IAGP from ClinVar PMID:10580070; IAGP from ClinVar PMID:10587585; 95 more

Further genes annotated to more specific terms (43):
DYNC1H1, JAG1, SEPTIN9, TRIM2, ASPG, PNKP, HSPB1, SPG11, DHTKD1, NEFH, JPH1, DARS2, GDAP1, IGHMBP2, LOC101448202, ARHGAP19, MPV17, HARS1, VCP, MARS1, CADM3, SLC12A6, DNAJB2, FBXO38, NEFL,
LRSAM1, MPZ, COX18, HSP90AA1, SCN10A, RAB7A, MORC2, SEC61A1, BAG3, BICD2, NAGLU, LOC126862060, COL5A1, HSPB8, FBN1, TRPV4, ATP1A1, DGAT2
